Organism: Drosophila melanogaster
Source: Gene Ontology annotations
Aspect: biological process
Evidence codes: IDA direct assay; IEA electronic annotation; IMP mutant phenotype

Genes annotated directly (2):
- Ten-a (Tenascin accessory): involved in, IDA PMID:22426000; IMP PMID:22426000; IEA
- Ten-m (Tenascin major): involved in, IDA PMID:22426000; IMP PMID:22426000; IEA

GO term: maintenance of alignment of postsynaptic density and presynaptic active zone
The process by which alignment between postsynaptic density and presynaptic active zone is maintained.
Identifier: GO:0099559
Parent terms: is a maintenance of synapse structure
